# SIX1 (SIX homeobox 1)

Organism: Homo sapiens
Source: RegNetwork

Targets (12):
CCDC85B, CDH1, DACH1, EYA1, EYA2, EYA3, EYA4, MDFI, SIX1, TLE1, TLE5, VEGFC
